# cholesteryl ester storage disease

Organism: Homo sapiens
Source: GenCC gene-disease validity submissions

Genes (1):
- LIPA (lipase A, lysosomal acid type): supportive (autosomal recessive, Orphanet) PMID:22227072 PMID:26225414

Identifier: MONDO:0019149
